# Manganese

Organism: Homo sapiens
Source: Harmonizome dataset HMDB Metabolites of Enzymes
Set type: metabolite
Association: protein-metabolite associations by manual literature curation
Measurement: association by literature curation

A manganese group element atom that has formula Mn. (Chemical Entities of Biological Interest Ontology, CHEBI_18291)

Genes (192):
ABL1, ABL2, ABO, ACACA, ACACB, ACSM2A, ACSM2B, ACSM4, ACSM5, ACVR1, ACVR1B, ACVR1C, ACVR2A, ACVR2B, ACVRL1, ADCY10, AGMAT, AMHR2, ANPEP, ANTXR2, ARG1, ARG2, ATR, B3GALT1, B3GALT2,
B3GALT6, B3GAT1, B3GAT2, B3GAT3, B3GNT2, B4GALT1, B4GALT2, B4GALT3, B4GALT4, B4GALT5, B4GALT6, B4GALT7, BMPR1A, BMPR1B, BMPR2, CARNS1, CAT, CDIPT, CEPT1, CHPF, CHPT1, CHSY1, CHSY3, CSGALNACT2, DCD,
DCP2, DUSP18, DYRK2, EIF2AK2, ELN, ENDOG, EXOC2, FHIT, FYN, GAL3ST4, GALNT1, GALNT10, GALNT11, GALNT12, GALNT13, GALNT14, GALNT15, GALNT16, GALNT17, GALNT18, GALNT2, GALNT3, GALNT4, GALNT5, GALNT6,
GALNT7, GALNT8, GALNT9, GALNTL5, GALNTL6, GBGT1, GUCY1A1, GUCY1A2, GUCY1B1, GUCY1B2, GYG1, GYG2, HELB, IDH1, IDH2, IDH3A, IDH3B, IDH3G, ILKAP, ISG20, LAP3, LRRK1, ME1, ME2, ME3,
MIPEP, MMAB, MRE11, NEK11, NEK9, NPEPL1, NUDT10, NUDT11, NUDT12, NUDT15, NUDT16, NUDT17, NUDT18, NUDT19, NUDT4, NUDT7, NUDT8, NUDT9, OGT, PC, PCK2, PDE4D, PDE5A, PDE8A, PDE9A,
PEPD, PGD, PHLPP1, PHLPP2, PIK3C2A, PIK3C2B, PIK3C3, PIK3R4, PIM1, POFUT1, POLH, POLK, POLL, POMGNT1, POMT1, POMT2, PP2D1, PPEF1, PPEF2, PPM1A, PPM1B, PPM1D, PPM1E, PPM1F, PPM1G,
PPM1K, PPM1L, PPM1M, PPP1CA, PPP1CB, PPP1CC, PPP2CA, PPP2CB, PPP4C, PPP5C, PPP6C, PPTC7, PRUNE1, RAG1, REXO2, RIMKLA, RIMKLB, RNASEH1, RNASEH2A, RNASEL, SELENOI, SERGEF, SLC11A1, SMG1, SMG6,
SOD1, SOD2, SOD3, STK11, STK24, SUPV3L1, TESK1, TESK2, TGFBR1, TGFBR2, TTBK1, UGGT1, UGGT2, WHR1, XPNPEP1, XPNPEP2, XPNPEP3

Link: http://www.hmdb.ca/metabolites/HMDB01333
